# Acute peritonitis

Organism: Homo sapiens
Source: DisGeNET, all sources
Class: Disease or Syndrome

Score below 0.1, mostly text-mined (10):
CRP DNAH8 ICAM1 IL1B TLR2 SPHK1 PLVAP NLRP3 MIR223 MIR31

UMLS: C0267750
